Transcription factor: ZBTB42 (zinc finger and BTB domain containing 42)
Species: Homo sapiens
Database: ChEA3 tissue library, cervix
Content: genes co-expressed with the factor in samples of this tissue

Co-expressed genes (300):
PERM1, SERTAD3, NUDT16L1, DBNDD1, TBC1D10B, MOSPD3, LRWD1, CNKSR1, TFF1, GMIP, GOLGA2P9, LCN12, HDAC11, PPM1F, SHFL, NRL, RNF223, RASL10A, RNF31, RP11-756P10.3, SULT2B1, SLC39A5, EEF1A1P5, P2RX2, UPK3B,
GET4, RGS11, NRROS, CTC-429P9.4, TUBA5P, CRB3, CTD-2349B8.1, TEKT3, SCAMP4, SPTSSB, RP11-805F19.4, RP11-417N10.5, RPL12P42, HNRNPABP1, NOXO1, CCDC60, HAVCR1, RP1-140J1.4, ATP12A, KRTAP5-4, RBMXP2, SNX18P14, AC126365.1, ZIC4, MYH13,
MCHR2, RAC1P4, CH17-125A10.1, MYH4, HNRNPA1P43, KRT8P24, AC138517.6, OR7E21P, C1orf50, DSCAM, KRT18P51, RP11-262D11.2, AC068044.1, PPIAP13, GLYATL2, FAM197Y2, LGALS14, RAMP3, LRRC43, HID1, SUCLG2P4, RP11-552F3.12, DEDD2, LLNLF-173C4.1, WFDC11,
SNX18P12, RP11-553P9.1, INSL3, KNG1, KRT8P18, HSPA1L, RP11-542C16.2, SHANK2, SMARCD2, UGT2A1, EXD1, GPR4, HOXC5, ZFP2, UNC93B1, SUN3, SLC66A2, DMGDH, SPSB3, PCP4, ABCC13, PRORY, BDKRB1, GFRA1, CCDC144NL,
POLR2J4, TSPAN19, LRRTM4, C19orf47, ZNF574, CCDC134, RFX1, CYCSP35, SKA2P1, GDF5-AS1, TTLL10, NOTO, AC006486.9, NBEAP1, SMIM22, RELN, FAM180A, GREB1, PPP1R14BP2, BHMT, ALDH16A1, RP11-457M11.6, LRRC37A5P, GFRAL, KRT8P11,
DMBX1, CACNG4, KPTN, PMCHL2, GNGT1, LAMB4, ALDH5A1, HHLA2, TBC1D22A, LANCL2, SOX13, PANK4, PLPPR3, TAF6L, EPHA10, CLCN3P1, TMC1, AC004076.7, TBXA2R, NAP1L1P1, HMGN2P3, RNPEPL1, TMEM86A, ILDR1, TACO1,
NPM1P27, RPS11P6, GRWD1, PEX16, AC098614.2, WDR97, GP2, C17orf67, NSG1, PLEKHB1, SNHG32, PDE1B, LRRC3, PPP1R13B, NRF1, KANK3, TLR7, GPR27, YJU2, AC145141.1, RP11-302B13.1, NUBP2, CLUL1, AC027612.3, SLC30A8,
DCC, COL28A1, RAC1P2, MARCHF9, IQCN, ARL2, RP4-673D20.3, SACK1G, CELP, AIRIM, SLC35E1, RABEP2, ZBTB7A, MACROD1, CHMP4C, PTPN7, ZER1, NEURL3, RP11-153M7.3, NPAP1P2, AL354828.2, BEST3, IDH2, LRRC45, COL9A1,
ABHD14A, C19orf48P, SHH, CXCR5, SEMA4C, FTH1P2, EXD3, RP11-231P20.6, POU5F1B, TBX2, FANCD2OS, KRTCAP3, FREM2, TRUB2, ZNF83, DNM1P46, MTCO3P12, IER5L, PUSL1, ALOX12P2, BCL9L, IL17RE, NLGN4Y, CRCP, POLR2I,
DMWD, GMEB2, BCAS3, ZFP1, ZFPM1, TULP2, RIMKLA, TMUB2, ARSA, RPUSD1, CTB-50L17.14, LDLRAP1, CCDC9, GNRHR2, CASP2, CHRNA3, CTC-559E9.6, SPHK2, C10orf67, AC009237.8, C2, RP11-274B21.12, RP11-74M13.4, SNX29P2, POP7,
BRF1, HERC2P5, SLC44A4, RPSAP46, MIER2, FBXL18, FSD1, SRP72P2, HERC2P8, TMEM127, IDI2, PPM1D, AC074019.2, KCNH6, TST, PSMB10, SIPA1, SLC37A1, CLN8, RP11-648O15.1, ZNF418, AC000089.3, GSDMC, OTUD6A, MGRN1,
SACK1H, ZNF461, BRAT1, NSMF, CTD-3214H19.4, ACD, PANO1, QPCTL, AKT2, RAB36, LRMDA, DYNC2LI1, KDM2A, AC136289.1, PADI4, PRR5, AC092933.4, TRABD, OLA1P2, PLEKHM1P1, MRPL38, ZNF492, RNF180, UBE2SP2, GATA3
